Organism: Homo sapiens
Source: DisGeNET, all sources
Class: Disease or Syndrome

Score below 0.1, mostly text-mined (14):
- AMY1A (amylase alpha 1A)
- AMY1B (amylase alpha 1B)
- AMY1C (amylase alpha 1C)
- AMY2A (amylase alpha 2A)
- AMY2B (amylase alpha 2B)
- CEACAM5 (CEA cell adhesion molecule 5)
- PAEP (progestagen associated endometrial protein)
- PREP (prolyl endopeptidase)
- SST (somatostatin)
- OLFM1 (olfactomedin 1)
- SMUG1 (single-strand-selective monofunctional uracil-DNA glycosylase 1)
- PTPN22 (protein tyrosine phosphatase non-receptor type 22)
- MYCBP (MYC binding protein)
- COL25A1 (collagen type XXV alpha 1 chain)

Disease: Hyperamylasemia
UMLS: C0221773
